Organism: Homo sapiens
Source: Enrichr library PFOCR Pathways 2023
Set type: genes read from a pathway figure of a published paper
Resource: https://pfocr.wikipathways.org/

Genes (20):
ABCC1, ABCC3, ALDH1L1, ALDH1L2, AMT, ATIC, FOLR1, FOLR2, FOLR3, FPGS, FTCD, GART, GGH, MTHFD1L, MTHFD2, MTHFS, MTHFSL, RFC1, SHMT1, SHMT2

Gene list: PMC4656203 F1
Study: PMC4656203
